GO term: small ribosomal subunit rRNA binding
Species: Gallus gallus
Database: Gene Ontology annotations
Description: Binding to small ribosomal subunit RNA (SSU rRNA), a constituent of the small ribosomal subunit. In S. cerevisiae, this is the 18S rRNA.
Identifier: GO:0070181
Synonyms: 18S rRNA binding; SSU rRNA binding
Parent terms: is a rRNA binding
Aspect: molecular function
Evidence codes: IBA biological aspect of ancestor

Genes annotated directly: enables, IBA (4):
- MRPS18A (mitochondrial ribosomal protein S18A)
- MRPS18C (mitochondrial ribosomal protein S18C)
- MRPS6 (mitochondrial ribosomal protein S6)
- UTP23 (UTP23, small subunit processome component)
